Transcription factor: MEF2B (myocyte enhancer factor 2B)
Species: Homo sapiens
Database: ChEA3 tissue library, heart
Content: genes co-expressed with the factor in samples of this tissue

Co-expressed genes (300):
HES3, DNMT3B, CAMKV, ECEL1P1, PIM2, ALPG, PCSK9, MAGEA4, MAD2L2, ZDHHC22, HRH3, FA2H, PDZD4, SOX2, KIF5A, GLDC, DPPA2, CRIPTO3, DPPA5, FAM120A2P, CRIPTO, PHC1, EGR4, NANOGP8, LHFPL4,
CARMIL3, USP44, UTF1, DAZL, RP11-240B13.2, CNMD, SYN3, ECEL1, CRYGEP, POU5F1, RPSAP28, CLN8, HHLA1, MEIOB, NANOGP2, RP3-406A7.1, RP11-640N20.6, SYT6, RP11-388B24.4, EEF1A1P27, RP11-307I14.2, LARGE2, FAM220CP, C13orf42, RP11-214N15.5,
C2CD4C, PMAIP1, RP11-759L5.2, PNMA5, CALB1, GUCA1A, AC016577.1, ZSCAN10, RPS15AP25, RP11-389O22.4, RPL4P3, ACTL6B, CARMIL2, LEFTY1, TMEM125, POTEKP, PABPC1L2B, FRAT2, CYP2S1, BHLHE23, MFSD6L, CTD-2537I9.19, EEF1A1P15, TERT, KRT8P5,
CTD-2061E19.1, AC006445.6, HMGA1P6, AC114755.4, FGF19, RP11-229A12.2, ZNF296, UCMA, AC104076.2, VASH2, MT1G, GDPD2, GABRQ, KRTCAP3, RP11-204K16.1, ERAS, CBLC, CTB-85P21.1, CPNE9, RP11-92C4.4, HTR1D, RPL18P13, PRKCG, EEF1A1P17, NMU,
RP11-109P14.8, RP11-543E8.2, RPS23P7, ZNF398, ALDOAP2, SCGB3A2, AC108039.1, ZDHHC19, RP11-347C18.1, TUBB8P7, RP11-343B5.1, SEPHS1, NLRP7, RP11-481K9.4, RP11-166J22.1, RPL10L, RP11-804H8.5, RP4-803A2.1, RPS8P3, UBBP1, RP11-313E4.1, FCHO1, RPSAP25, RP11-28P17.3, FOXH1,
KLK13, RPL10P1, RPLP1P11, RP11-490K7.1, RPS4XP21, RP3-486I3.4, L1TD1, HTR3A, RPSAP11, RP11-829H16.2, RP11-305L7.5, AC104131.1, AC068137.13, RP11-440K22.1, RP11-126D17.1, RP11-249C24.12, CILP2, TENT5B, CKMT1A, NLRP2, RP11-429H5.1, RP11-277E18.2, TNFRSF8, CFAP95, RP11-104D3.2,
KCNG3, MATK, RP11-543B16.2, RPS17P2, FXYD7, TERF1, SYT3, EPHX3, RP5-837J1.1, RP1-182O16.1, AC099535.4, RPL7AP38, EPHA1, NPM1P50, SCNN1G, PLAAT5, ACTG1P21, RPL7P5, JPH4, RP4-570O12.2, AP1M2, ACTBP2, ANKRD24, SLC7A3, FTH1P5,
ETV4, CLIC1P1, VSTM2B, SALL2, ABHD12B, GABRA5, RHOV, UBBP4, NR1I2, DBNDD1, FAM131B, FOXB1, PNPLA5, GLS2, RP11-416L21.2, ZNF589, RPL36AP6, ZFP42, RPL34P33, EIF4A1P6, HTR6, SYNGR3, RPL17P51, BRSK2, RP11-329A14.2,
RPS4XP10, PLP1, LRRK1, AC009413.2, TAFA5, RASAL1, GRB7, FGF4, CYP2A13, KLK8, C19orf84, ASS1P6, BTF3P9, CRYGD, P2RX2, RHEBL1, CD19, TUBB8, NKX1-2, COX5BP1, HTR2C, CKMT1B, RBM46, TUBB4A, PRR35,
RP11-538P18.1, PIPOX, RP11-296A18.5, RPS15AP9, ALDOAP1, TMEM132D, SLC4A11, ADGRG5, TTYH1, ELMO3, RP11-85G20.2, ATP5F1BP1, PKMP2, CRABP1, RPL29P24, GAPDHP65, AC006539.2, DCAF12L1, SHISA7, RPL39L, EEF1A1P7, RP3-406A7.3, AF131215.1, GPC4, DMRTB1,
AC007326.1, VRTN, AC016712.2, CTC-398G3.2, GALNT3, CRISP2, HSP90AB1, TSGA10IP, DRAXIN, RPRM, TTLL6, NRADDP, EEF1B2P2, DPEP3, FBXL16, KDF1, CACNG7, NPAS1, KLHDC7A, PALM3, FBXO2, CRYBG2, CTC-458A3.1, ARHGEF16, RPL12P21,
RPL21P6, EEF1A1P38, IGSF8, AC092569.2, RP11-641C17.1, RP11-356M20.1, CD24, PEBP1P2, SNRPA, EEF1A1P24, DRD4, FOXA3, UNC13A, CR2, GRIN1, PIF1, SLC25A3P1, SPSB2, M1AP, SLC6A3, SMPDL3B, TTBK1, BTF3P7, RP11-267D19.2, YBX2
